# fever generation

Organism: Rattus norvegicus
Source: Gene Ontology annotations
Aspect: biological process
Evidence codes: IEP expression pattern; IMP mutant phenotype; ISO sequence orthology

The heat generation process that results in a rise in body temperature above the normal, often as a response to infection.

Genes annotated directly (5):
- Trpv1 (transient receptor potential cation channel, subfamily V, member 1): acts upstream of or within, ISO
- Il1rn (interleukin 1 receptor antagonist): involved in, IMP PMID:16455768
- Epha3 (Eph receptor A3): involved in, IEP PMID:15671251
- Il1b (interleukin 1 beta): involved in, IEP PMID:16455768
- Ptger3 (prostaglandin E receptor 3): acts upstream of or within, ISO

Identifier: GO:0001660
Parent terms: is a acute-phase response; is a heat generation
